Organism: Rattus norvegicus
Source: Gene Ontology annotations
Aspect: biological process
Evidence codes: IEA electronic annotation; ISO sequence orthology

Genes annotated directly (1):
- Calhm6 (calcium homeostasis modulator family member 6): involved in, IEA; ISO

Further genes annotated to more specific terms (9):
Cd160 Cd226 Cd96 Clnk Gimap5 Il21 RT1-A2 RT1-CE5 RT1-M3-1

GO term: regulation of natural killer cell cytokine production
Any process that modulates the frequency, rate, or extent of natural killer cell cytokine production.
Identifier: GO:0002727
Synonyms: regulation of NK cell cytokine production
Parent terms: is a regulation of natural killer cell mediated immunity; is a regulation of cytokine production involved in immune response
Regulates: regulates natural killer cell cytokine production
Child terms with annotated genes: negative regulation of natural killer cell cytokine production (2); positive regulation of natural killer cell cytokine production (8)
